Organism: Danio rerio
Source: FishEnrichr library GO Molecular Function 2018
Set type: genes annotated to a Gene Ontology molecular function

Genes (11):
ikbkg, optn, otud7b, rnf168, rnf169, si:dkey-37f18, sqstm1, tnfaip3, uimc1, zranb1a, zranb1b

Gene set: K63-linked polyubiquitin modification-dependent protein binding (GO:0070530)
